# SP6 (Sp6 transcription factor)

Organism: Homo sapiens
Source: ChEA3 tissue library, circulatory
Content: genes co-expressed with the factor in samples of this tissue

Co-expressed genes (300):
CDC42EP1, NHLH1, SLC8A2, TEKT1, ATP2B3, SMTNL1, MC5R, SRMS, CMPK2, RSAD2, USP36, TRIM14, OR7E115P, NLRP9, FAM194C, FBXO39, ACR, MX1, HELZ2, SQSTM1, DASS-161H22.6, SNAPC1, USP18, REM2, NEURL3,
IFIT3, RRH, IFIT1, SLC25A28, RIGI, ISG15, HERC6, ETV7, IFI6, ZNF296, OR2K2, RP11-55J15.2, OASL, IFIT5, MIA-RAB4B, VWA3A, STX1A, SMIM23, AOC2, DCLRE1CP1, CEACAM20, GJB5, AMH, ERN1, FUT7,
IFIH1, SP110, OAS3, PATL1, CMTR1, OAS2, EPHA8, CLDN6, GDF15, UNC5CL, TWNK, SHFL, EPSTI1, GMEB2, PNPT1, PML, RP1-102E24.6, IRF7, TECTA, HSD3B2, RP4-641G12.3, HPX, FOSL1, GNAT1, DHX37,
SURF6, MAJIN, CLASRP, HSD17B3, RP11-113K21.3, HERC5, MX2, TRPM1, SLC5A11, NXF5, TICAM1, NLGN3, DDN, VPS37C, NCOR2, YRDC, OAS1, RTP4, IFNA20P, RPS20P23, OGFR, EPHA2, PISD, RNF114, GJB4,
RIPOR1, ENDOU, FBRS, CORO7-PAM16, PLAC8L1, ZNF385A, SLC6A13, RP11-2C24.5, ZRSR2P1, LY6E, NPBWR1, TDRD7, RP11-476C8.2, ATF4, PPAN-P2RY11, FCF1P2, DDX31, ZYX, KCMF1, BNIP5, RP11-1319K7.1, RP11-195E2.2, LY6G6C, SRP68, ZNF777,
ZC3H3, DHX58, GAL3ST1, PYY, RASSF1, ZNFX1, LRRC59, DDX60L, AC068134.10, PPP1R18, RELA, PYY2, SUPT5H, NR1D1, MATN1, FNDC8, LLNLR-304A6.2, GUCA1B, IFIT2, GNG3, OR52K3P, PARP10, PPRC1, ARL14, IFITM1,
ANO7L1, N4BP1, UNC93B1, SRD5A2, SLC15A3, RRN3, OVGP1, ARTN, DTX3L, ABCB11, SLC12A7, BNIP3P11, ATXN1L, KLRG2, SAMD9, ZNF319, MYD88, GH1, SHISA5, AP3D1, CCNB3, RP5-1055C14.6, STRN4, CD274, TIGD4,
CEP104, SAP130, PRSS3P4, HLA-DOB, KCTD5, BCAN, LRIT3, OR10J3, C16orf96, GPN2, ADPRS, RBCK1, RP11-1277A3.2, KRT10-AS1, SH2D4B, KIFC3, ATP6V1G2-DDX39B, SPMIP4, SLC10A5, RP11-108F13.2, SYCE2, ALKBH1, DNM1P33, OLIG2, CTRB2,
BRPF3, CYP1A1, MPL, GABRR2, TRIM26, PTBP1, CTRB1, SUPT6H, BHLHA15, DNAJC11, ZNF316, GET4, CEP170B, TXNDC11, GTPBP1, ZNF598, TSSK5P, CNKSR1, OSBP, TLR9, FHL3, TRIM25, SPATS2L, CYP21A1P, OSGIN1,
MIPEPP3, OLFM5P, ADAR, TADA2B, ALG2, RP11-694I15.7, DDX60, GPR142, NOP14, TMIE, AC016831.6, GRINA, TFE3, ZC3H18, TRMT61A, GAL3ST2, SERPINE1, PNO1, TAP2, FBXO6, KCTD13, CRTC2, PARP9, RP11-195E2.1, SF1,
GPATCH1, AMOTL2, PRR22, EIF4G1, PIP5K1A, CAPN15, HGFAC, FAM24B, RDH12, LRSAM1, PALM2AKAP2, RP11-6L6.2, SART1, FAM86B2, FAM86B1, NSUN2, UBQLNL, RP11-287D1.3, RFPL3S, PPP1R15A, JHY, CDV3, UBIAD1, ATE1OSP, SLC3A2,
RMDN3, KLHL29, ZNF697, PHC2, PRSS51, SERINC4, AKAP17A, POLDIP2, PABPC1L2B, RRP12, UBE2J2, TEKT5, XPO5, HSF5, AIMP2, PES1, AJUBA, ZNF285BP, POLR3C, PRDM10, CPLX3, CACTIN, GTPBP4, RP11-17M15.2, RP11-466G12.3
